# ETHYLISOPROPYLAMILORIDE

Organism: Homo sapiens
Source: DGIdb

Targets (5):
- ADRA2A (adrenoceptor alpha 2A): modulator; GuideToPharmacology
- PKD2L1 (polycystin 2 like 1, transient receptor potential cation channel): blocker; GuideToPharmacology
- ASIC1 (acid sensing ion channel subunit 1): blocker; GuideToPharmacology
- PAX8 (paired box 8): DTC
- CYP1A2 (cytochrome P450 family 1 subfamily A member 2): DTC
